microRNA set: NGLY1
Species: Homo sapiens
Database: miEAA, NPInter mature

microRNAs (12):
- hsa-miR-5688
- hsa-miR-6088
- hsa-miR-370-3p
- hsa-miR-4770
- hsa-miR-186-3p
- hsa-miR-143-3p
- hsa-miR-33b-3p
- hsa-miR-543
- hsa-miR-495-3p
- hsa-miR-129-5p
- hsa-miR-33a-3p
- hsa-miR-22-3p
